Organism: Drosophila melanogaster
Source: FlyEnrichr library GO Cellular Component 2018
Set type: genes annotated to a Gene Ontology cellular component

Genes (17):
- CG3224 (uncharacterized protein)
- CG3817 (uncharacterized protein)
- Rbm13 (RNA-binding motif protein 13)
- CG5033 (uncharacterized protein)
- CG6769 (uncharacterized protein)
- l(2)k09848 (lethal (2) k09848)
- ppan (peter pan)
- CG8939 (uncharacterized protein)
- Noc2 (Nucleolar complex protein 2)
- CG7006 (uncharacterized protein)
- CG6712 (uncharacterized protein)
- Ip259 (Intronic Protein 259)
- Nnp-1 (Nnp-1)
- eIF6 (eukaryotic translation initiation factor 6)
- CG1542 (uncharacterized protein)
- Wdr37 (WD repeat domain 37)
- CG6724 (uncharacterized protein)

Gene set: preribosome, large subunit precursor (GO:0030687)
